Organism: Canis lupus familiaris
Source: Gene Ontology annotations
Aspect: biological process
Evidence codes: IEA electronic annotation; ISS sequence or structural similarity

Genes annotated directly (1):
- CTNNB1 (catenin beta 1): involved in, IEA; ISS

Genes annotated directly: involved in, IEA (5):
DSG3 JAM3 SMAD7 TBCD VCL

GO term: adherens junction assembly
The aggregation, arrangement and bonding together of a set of components to form an adherens junction. An adherens junction is a cell-cell junction composed of the epithelial cadherin-catenin complex at which the cytoplasmic face of the plasma membrane is attached to actin filaments.
Identifier: GO:0034333
Synonyms: adherens junction formation
Parent terms: is a cell-cell junction assembly; is a adherens junction organization
